extracellular matrix constituent conferring elasticity (GO:0030023)
Homo sapiens, miEAA, GO Annotations indirect mature

microRNAs (180):
hsa-miR-23b-3p, hsa-miR-3190-3p, hsa-miR-542-3p, hsa-miR-658, hsa-miR-548t-3p, hsa-miR-23a-3p, hsa-let-7e-5p, hsa-miR-16-5p, hsa-miR-371b-5p, hsa-miR-190a-3p, hsa-miR-548ap-3p, hsa-miR-3613-3p, hsa-miR-4472, hsa-miR-106b-5p, hsa-miR-520d-5p, hsa-miR-92a-3p, hsa-miR-9-5p, hsa-miR-6746-5p, hsa-miR-216a-3p, hsa-miR-193a-3p, hsa-miR-132-3p, hsa-miR-548am-3p, hsa-miR-6884-5p, hsa-let-7f-5p, hsa-miR-769-3p,
hsa-miR-142-3p, hsa-miR-26b-5p, hsa-miR-8054, hsa-miR-125b-5p, hsa-miR-335-5p, hsa-miR-7160-5p, hsa-miR-372-5p, hsa-miR-193b-3p, hsa-miR-548d-3p, hsa-miR-548j-3p, hsa-miR-4745-5p, hsa-miR-215-5p, hsa-miR-6768-3p, hsa-miR-4302, hsa-miR-548ac, hsa-miR-29a-3p, hsa-miR-181b-5p, hsa-miR-4676-3p, hsa-miR-548ah-3p, hsa-miR-548z, hsa-miR-6771-5p, hsa-miR-491-5p, hsa-miR-32-3p, hsa-miR-524-5p, hsa-miR-6812-5p,
hsa-miR-548aj-3p, hsa-miR-6747-5p, hsa-miR-6796-5p, hsa-miR-616-5p, hsa-miR-548an, hsa-miR-4255, hsa-miR-4458, hsa-miR-548h-3p, hsa-miR-4529-5p, hsa-miR-25-5p, hsa-miR-124-3p, hsa-miR-202-3p, hsa-miR-3185, hsa-miR-4651, hsa-miR-10b-5p, hsa-miR-497-5p, hsa-miR-17-5p, hsa-miR-7110-5p, hsa-miR-6770-5p, hsa-miR-6835-5p, hsa-miR-6819-5p, hsa-miR-133a-3p, hsa-miR-4668-5p, hsa-miR-1247-3p, hsa-miR-877-3p,
hsa-miR-93-5p, hsa-miR-2467-3p, hsa-miR-6751-5p, hsa-let-7c-5p, hsa-miR-219b-3p, hsa-miR-218-5p, hsa-miR-4481, hsa-miR-3190-5p, hsa-miR-128-3p, hsa-miR-497-3p, hsa-miR-7-5p, hsa-miR-20b-5p, hsa-miR-20a-5p, hsa-miR-10a-5p, hsa-miR-5011-5p, hsa-miR-4447, hsa-miR-216a-5p, hsa-miR-1-3p, hsa-miR-30a-5p, hsa-miR-6803-5p, hsa-miR-149-5p, hsa-miR-371a-5p, hsa-miR-192-5p, hsa-miR-876-3p, hsa-miR-548at-5p,
hsa-miR-6884-3p, hsa-miR-448, hsa-let-7i-5p, hsa-miR-4478, hsa-miR-485-5p, hsa-miR-3151-5p, hsa-miR-4484, hsa-miR-2277-3p, hsa-miR-130a-5p, hsa-miR-6842-5p, hsa-miR-373-5p, hsa-miR-23c, hsa-miR-4500, hsa-miR-4775, hsa-miR-7854-3p, hsa-miR-608, hsa-miR-195-5p, hsa-miR-6752-5p, hsa-miR-452-5p, hsa-miR-548aq-3p, hsa-miR-615-3p, hsa-miR-744-5p, hsa-miR-200c-3p, hsa-miR-30d-5p, hsa-miR-6737-5p,
hsa-miR-3187-3p, hsa-miR-1293, hsa-miR-6838-5p, hsa-miR-1296-3p, hsa-miR-548av-5p, hsa-miR-495-5p, hsa-miR-922, hsa-miR-3681-3p, hsa-miR-15a-5p, hsa-miR-548bb-3p, hsa-miR-15b-5p, hsa-miR-486-5p, hsa-miR-6742-5p, hsa-miR-4766-5p, hsa-miR-519d-3p, hsa-miR-29c-3p, hsa-miR-205-5p, hsa-miR-101-3p, hsa-miR-4791, hsa-miR-29b-3p, hsa-let-7g-5p, hsa-miR-302f, hsa-miR-548ae-3p, hsa-miR-424-5p, hsa-let-7d-5p,
hsa-miR-4483, hsa-let-7a-5p, hsa-miR-4520-3p, hsa-miR-6847-5p, hsa-miR-342-5p, hsa-miR-548x-3p, hsa-miR-892c-3p, hsa-miR-98-5p, hsa-miR-3929, hsa-miR-6888-5p, hsa-miR-3120-3p, hsa-miR-548k, hsa-miR-5089-3p, hsa-miR-4664-5p, hsa-miR-153-3p, hsa-miR-3148, hsa-miR-7162-3p, hsa-miR-6077, hsa-miR-892b, hsa-miR-4433a-3p, hsa-miR-767-5p, hsa-miR-3201, hsa-miR-4433b-3p, hsa-miR-3973, hsa-let-7b-5p,
hsa-miR-548aa, hsa-miR-665, hsa-miR-2115-3p, hsa-miR-140-5p, hsa-miR-92b-3p
